neuron development (GO:0048666)
Caenorhabditis elegans, WormEnrichr library GO Biological Process AutoRIF

Set type: genes linked to the term through PubMed papers that mention both

Genes (151):
aak-2, acr-19, age-1, avr-14, avr-15, bus-8, casy-1, catp-6, cav-2, ced-10, ceh-14, chin-1, clec-174, clr-1, crh-1, cut-3, daf-1, daf-16, daf-2, daf-22, daf-28, daf-3, daf-6, daf-7, ddr-2,
dex-1, djr-1.1, dli-1, dlk-1, dma-1, dmd-3, dop-3, dpff-1, dpy-21, dyn-1, eat-3, eat-4, eel-1, egl-19, egl-4, egl-44, egl-46, emb-9, eri-1, F46C5.9, fil-1, flp-19, fzo-1, gck-2, gcy-35,
gcy-36, gcy-9, glc-1, glr-1, glr-5, gly-12, gly-13, gly-14, goa-1, gst-7, ham-1, him-8, hlh-14, hpo-30, hsf-1, ins-1, ins-17, ins-18, jkk-1, jnk-1, jun-1, kin-2, lag-2, lig-4, lim-7,
lin-11, lin-14, lin-32, lon-2, mab-3, mec-3, mec-4, mig-15, mig-2, mlk-1, mnp-1, mpk-1, mrp-1, mtl-1, mut-16, myrf-1, myrf-2, nab-1, nduf-2.2, nfm-1, nhr-1, nlg-1, nlp-3, npr-1, nrx-1,
nsy-1, nud-1, nud-2, octr-1, odr-2, oig-1, osm-3, pde-1, pdfr-1, pdr-1, peel-1, rac-2, rad-8, rib-2, rpm-1, sax-3, sbt-1, sdn-1, set-4, shc-1, sir-2.1, ssu-1, sup-17, sup-26, svh-2,
swip-10, syd-1, tax-2, tax-4, tiam-1, tra-1, trx-3, trx-4, trxr-1, txl-1, ubr-1, unc-2, unc-25, unc-3, unc-30, unc-36, unc-38, unc-40, unc-49, unc-55, unc-6, unc-86, vab-1, vang-1, vglu-2,
xbp-1
